Relations of Homo sapiens REXO1L1P in curated interaction databases, through Pathway Commons

REXO1L1P interacts with MRPS15 (IntAct/BioGRID) [PMID 30021884]; PABPC5 (BioGRID) [PMID 33961781]; RBMS2 (BioGRID) [PMID 33961781]; REL (IntAct) [PMID 25416956]; TCF4 (IntAct) [PMID 25416956]; TEX11 (IntAct) [PMID 25416956]; TRAF4 (IntAct) [PMID 25416956].